# plasma membrane bounded cell projection organization

Organism: Macaca mulatta
Source: Gene Ontology annotations
Aspect: biological process
Further genes annotated only to more specific terms: 772
Evidence codes: IEA electronic annotation

A process that is carried out at the cellular level which results in the assembly, arrangement of constituent parts, or disassembly of a plasma membrane bounded prolongation or process extending from a cell, e.g. a cilium or axon.

Genes annotated directly (2):
- MICALL1 (MICAL like 1): involved in, IEA
- ATXN10 (ataxin 10): involved in, IEA

Identifier: GO:0120036
Parent terms: is a cell projection organization
Child terms with annotated genes: neuron projection development (396); pseudopodium organization (2); ruffle organization (14); microvillus organization (5); cilium organization (315); lamellipodium organization (25); neuron projection organization (31); plasma membrane bounded cell projection assembly (336)
